Organism: Mus musculus
Source: TFLink, small-scale evidence

Targets (7):
- Col1a2 (collagen, type I, alpha 2): chromatin immunoprecipitation assay, inferred by curator [GTRD, TRED]; PMID 27924024, 17202159
- Fam89b (family with sequence similarity 89, member B): inferred by curator [TRRUST]; PMID 9056636, 29087512, 8380466
- Gabra6 (gamma-aminobutyric acid type A receptor subunit alpha 6): inferred by curator [TRRUST]; PMID 15466411, 29087512
- Gfap (glial fibrillary acidic protein): inferred by curator [TRRUST]; PMID 21690374, 29087512
- Hgf (hepatocyte growth factor): chromatin immunoprecipitation assay, inferred by curator [GTRD, TRRUST]; PMID 29087512, 10851080, 27924024
- Mbp (myelin basic protein): inferred by curator [TRED]; PMID 17202159
- Slc2a4 (solute carrier family 2 (facilitated glucose transporter), member 4): chromatin immunoprecipitation assay, inferred by curator [GTRD, TRRUST]; PMID 29087512, 10212282, 27924024

Transcription factor: Nfia (nuclear factor I/A)
